Gene list: Strongyloidiasis
Species: Homo sapiens
Database: Enrichr library Rare Diseases AutoRIF ARCHS4 Predictions
Set type: genes associated with a disease
Resource: https://amp.pharm.mssm.edu/geneshot/

Genes (200):
ABTB1, ACAA1, ACSL1, ADAM8, ADGRE2, ADGRE5, ANXA11, AOAH, AP5B1, APBB1IP, APOBR, AQP9, ARAP1, ARHGAP27, ARHGAP30, ARHGAP4, ARHGAP45, ARHGEF2, ARRB2, ARSA, BCL3, BCL6, C1RL, C2, C5AR1,
CCR1, CCR5, CD4, CD53, CD68, CEBPB, CHST15, CORO1A, CSF2RB, CSK, CTDSP1, CTSS, CTSZ, CYBA, CYP4F3, CYTH1, CYTH4, DHX58, DOK3, EFHD2, EHBP1L1, EHD1, ELF4, ELL, EMILIN2,
FCGRT, FGR, FMNL1, FURIN, GAA, GAK, GBP2, GMIP, GNAI2, GPSM3, GRAMD1A, GRINA, GRK2, GRN, HCK, HCLS1, HELZ2, HLA-A, HLA-B, HLA-C, HLA-E, IFNGR2, IGF2R, IL10RA, IL13RA1,
IL17RA, IL4R, IL6R, IRF1, ISY1-RAB43, ITGAX, KLF13, LAPTM5, LCP1, LCP2, LGALS9, LILRA6, LILRB2, LILRB3, LITAF, LRG1, LRP10, LRRC25, LSP1, LYN, MAN2B1, MAP2K3, MAP3K11, MAP3K3, MAPKAPK2,
MGAT1, MOB3C, MPEG1, MVP, MX2, MYD88, MYO1F, MYO1G, MYO9B, NADK, NBEAL2, NCF1, NCF1B, NCF1C, NCF2, NCF4, NFAM1, NFKB2, NINJ1, NOD2, NPL, NUCB1, OGFR, OSCAR, PARP10,
PIK3AP1, PIK3R5, PILRA, PLCB2, PLEKHM2, PLEKHO1, PLEKHO2, PNPLA6, PPM1M, PPP1R18, PRKCD, PSAP, PTAFR, PTPN6, RAB5C, RAPGEF1, RASSF5, RELB, RHOG, RIN3, RNF149, RNF19B, RPS6KA1, RXRA, SBNO2,
SECTM1, SELPLG, SH3BP1, SHKBP1, SIGLEC1, SIGLEC9, SIPA1, SIRPA, SLC15A3, SLC43A2, SMAP2, SPI1, SQOR, STAT6, STK40, STX11, STXBP2, SUN2, TAP1, TBC1D2B, TBXAS1, TCIRG1, TGFB1, THEMIS2, TICAM1,
TLN1, TLR2, TLR8, TMBIM1, TMEM127, TNFAIP2, TNFRSF14, TNFRSF1A, TNFRSF1B, TNIP1, TOM1, TRAPPC14, TRIM25, TYK2, TYMP, UNC93B1, VASP, VSIR, WAS, WDR81, WIPF1, ZC3H12A, ZDHHC18, ZNF710, ZYX
